Organism: Canis lupus familiaris
Source: Gene Ontology annotations
Aspect: biological process
Evidence codes: IEA electronic annotation

Genes annotated directly (2):
- CACNB2 (calcium voltage-gated channel auxiliary subunit beta 2): involved in, IEA
- SCN5A (sodium voltage-gated channel alpha subunit 5): involved in, IEA

GO term: membrane depolarization during atrial cardiac muscle cell action potential
The process in which atrial cardiac muscle cell membrane potential changes in the depolarizing direction from the negative resting potential towards the positive membrane potential that will be the peak of the action potential.
Identifier: GO:0098912
Parent terms: is a membrane depolarization during cardiac muscle cell action potential; part of atrial cardiac muscle cell action potential
